NAD+ nucleosidase activity
Xenopus laevis, Gene Ontology annotations

Catalysis of the reaction: NAD+ + H2O = ADP-D-ribose + nicotinamide + H+.

Identifier: GO:0003953
Synonyms: beta-NAD(+) glycohydrolase activity; diphosphopyridine nucleosidase activity; DPNase activity; NAD glycohydrolase activity; NAD nucleosidase activity; NAD(+) glycohydrolase activity
Parent terms: is a hydrolase activity, hydrolyzing N-glycosyl compounds
Aspect: molecular function
Evidence codes: IEA electronic annotation

Genes annotated directly (2):
- sarm1.L (sterile alpha and TIR motif containing 1 L homeolog): enables, IEA
- sarm1.S (sterile alpha and TIR motif containing 1 S homeolog): enables, IEA
